growing cell tip
Rattus norvegicus, Gene Ontology annotations

The region at either end of the longest axis of a cylindrical or elongated cell, where polarized growth occurs.

Identifier: GO:0035838
Synonyms: growing cell end
Parent terms: is a site of polarized growth; is a cell tip
Child terms with annotated genes: new growing cell tip (2)
Aspect: cellular component
Evidence codes: IDA direct assay

Genes annotated directly (1):
- Pi4k2a (phosphatidylinositol 4-kinase type 2 alpha): located in, IDA PMID:21998198

Further genes annotated to more specific terms (2):
- Grm6 (glutamate metabotropic receptor 6)
- Trpm1 (transient receptor potential cation channel, subfamily M, member 1)
